Phenotype: abnormal ileal goblet cell morphology
Species: Mus musculus
Database: Mouse Genome Informatics, Mammalian Phenotype annotations of single-gene genotypes
Description: any structural anomaly of the glandular simple columnar epithelial cell found in the mucosal lining of the ileum of the small intestine, whose primary function is to secrete gel-forming mucins, the major components of mucus
Identifier: MP:0013797
Synonyms: abnormal ileum goblet cell morphology
Parent terms: is a abnormal ileum morphology; is a abnormal intestinal villus goblet cell morphology
Child terms with annotated genes: abnormal ileal goblet cell number (1)

Genes whose perturbation gives this phenotype (2):
- Arhgap17 (Rho GTPase activating protein 17): Arhgap17<Gt(RRN062)Byg>/Arhgap17<Gt(RRN062)Byg> PMID:27229483
- Cftr (CF transmembrane conductance regulator): Cftr<tm1Hgu>/Cftr<tm1Hgu> PMID:16571105

Further genes annotated to more specific terms (1):
Lpo
